Pyelonephritis
Homo sapiens, Enrichr library Jensen DISEASES

Set type: genes associated with a disease
Resource: http://diseases.jensenlab.org/

Genes (11):
- CHRM3 (cholinergic receptor muscarinic 3)
- CPN1 (carboxypeptidase N subunit 1)
- CXCR1 (C-X-C motif chemokine receptor 1)
- DPEP1 (dipeptidase 1)
- GLI3 (GLI family zinc finger 3)
- PAPOLG (poly(A) polymerase gamma)
- PCDH8 (protocadherin 8)
- PGPEP1 (pyroglutamyl-peptidase I)
- PRADC1 (protease associated domain containing 1)
- RUSF1 (RUS family member 1)
- SNORA70 (small nucleolar RNA, H/ACA box 70)
